Organism: Homo sapiens
Source: Harmonizome dataset CTD Gene-Chemical Interactions
Set type: chemical
Association: gene-chemical associations by manual literature curation
Measurement: association by literature curation

Genes (30):
- CALB1 (calbindin 1)
- CASP3 (caspase 3)
- CASP9 (caspase 9)
- CAT (catalase)
- CLDN11 (claudin 11)
- DBH (dopamine beta-hydroxylase)
- DCC (DCC netrin 1 receptor)
- FMO1 (flavin containing dimethylaniline monoxygenase 1)
- FMO2 (flavin containing dimethylaniline monoxygenase 2)
- FMO3 (flavin containing dimethylaniline monoxygenase 3)
- GFAP (glial fibrillary acidic protein)
- IL1B (interleukin 1 beta)
- IL4 (interleukin 4)
- IL6 (interleukin 6)
- LDHA (lactate dehydrogenase A)
- MPO (myeloperoxidase)
- NOS2 (nitric oxide synthase 2)
- PON1 (paraoxonase 1)
- RBFOX3 (RNA binding fox-1 homolog 3)
- RELN (reelin)
- RET (ret proto-oncogene)
- SLC5A5 (solute carrier family 5 member 5)
- SOD2 (superoxide dismutase 2)
- TG (thyroglobulin)
- TNF (tumor necrosis factor)
- TNNI3 (troponin I3, cardiac type)
- TPO (thyroid peroxidase)
- TSHB (thyroid stimulating hormone subunit beta)
- UCP1 (uncoupling protein 1)
- VIM (vimentin)

Gene set: Methimazole
A member of the class of imidazoles that it imidazole-2-thione in which a methyl group replaces the hydrogen which is attached to a nitrogen. (Chemical Entities of Biological Interest Ontology, CHEBI_50673)
Link: http://ctdbase.org/detail.go?type=chem&acc=D008713
